Organism: Caenorhabditis elegans
Source: WormEnrichr library GO Biological Process 2018
Set type: genes annotated to a Gene Ontology biological process

Genes (10):
- bed-3 (Zinc finger BED domain-containing protein 3)
- dep-1 (Receptor-type tyrosine-protein phosphatase dep-1)
- hlh-8 (Twist-related protein)
- let-60 (Ras protein let-60)
- let-765 (Protein strawberry notch homolog)
- lip-1 (Dual specificity protein phosphatase lip-1)
- met-2 (Histone-lysine N-methyltransferase met-2)
- pat-2 (Integrin alpha pat-2)
- pat-3 (Integrin beta pat-3)
- tln-1 (FERM domain-containing protein;I/LWEQ domain-containing protein;Talin central domain-containing protein)

Gene list: vulval cell fate commitment (GO:0072325)
